cellular response to brain-derived neurotrophic factor stimulus
Canis lupus familiaris, Gene Ontology annotations

A process that results in a change in state or activity of a cell (in terms of movement, secretion, enzyme production, gene expression, etc.) as a result of a brain-derived neurotrophic factor stimulus.

Identifier: GO:1990416
Synonyms: cellular response to BDNF stimulus
Parent terms: is a cellular response to nerve growth factor stimulus
Aspect: biological process
Evidence codes: IEA electronic annotation

Genes annotated directly (3):
- NTRK2 (neurotrophic receptor tyrosine kinase 2): involved in, IEA
- SH3GL2 (SH3 domain containing GRB2 like 2, endophilin A1): involved in, IEA
- WASF1 (WASP family member 1): involved in, IEA
